# common variable immunodeficiency 10

Organism: Danio rerio
Source: Alliance of Genome Resources disease annotations
Evidence codes: IEA electronic annotation

A common variable immunodeficiency that has material basis in heterozygous mutation in the NFKB2 gene on chromosome 10q24.

Associated genes (1):
- nfkb2 (nuclear factor of kappa light polypeptide gene enhancer in B-cells 2 (p49/p100)): implicated via orthology, IEA based on NFKB2 (Hsa)

Identifier: DOID:0081152
Synonyms: common variable immunodeficiency with central adrenal insufficiency; CVID10; DAVID; deficit in anterior pituitary function and variable immunodeficiency; NFKB2-RELATED DISORDER
Parent terms: is a autosomal dominant disease; is a common variable immunodeficiency
